Organism: Homo sapiens
Source: miEAA, NPInter mature

microRNAs (36):
- hsa-miR-424-3p
- hsa-miR-320c
- hsa-miR-29a-3p
- hsa-miR-136-3p
- hsa-miR-503-5p
- hsa-miR-320d
- hsa-miR-195-3p
- hsa-miR-186-3p
- hsa-miR-466
- hsa-miR-4458
- hsa-miR-4500
- hsa-miR-1301-3p
- hsa-miR-646
- hsa-miR-20a-3p
- hsa-miR-320b
- hsa-miR-129-5p
- hsa-miR-497-3p
- hsa-miR-16-1-3p
- hsa-miR-15a-3p
- hsa-miR-125a-3p
- hsa-miR-1305
- hsa-miR-885-3p
- hsa-miR-4254
- hsa-miR-3133
- hsa-miR-15b-3p
- hsa-miR-320e
- hsa-miR-498-5p
- hsa-miR-516b-3p
- hsa-miR-4319
- hsa-miR-1207-3p
- hsa-miR-320a-3p
- hsa-miR-125b-5p
- hsa-miR-3163
- hsa-miR-1287-5p
- hsa-miR-620
- hsa-miR-129-2-3p

microRNA set: COPG2
